microRNA set: positive regulation of protein catabolic process in the vacuole (GO:1904352)
Species: Homo sapiens
Database: miEAA, GO Annotations indirect mature

microRNAs (39):
- hsa-let-7b-5p
- hsa-miR-101-3p
- hsa-miR-1248
- hsa-miR-1260b
- hsa-miR-1265
- hsa-miR-1305
- hsa-miR-132-3p
- hsa-miR-155-5p
- hsa-miR-190a-3p
- hsa-miR-3127-3p
- hsa-miR-3152-3p
- hsa-miR-335-3p
- hsa-miR-3937
- hsa-miR-423-5p
- hsa-miR-4493
- hsa-miR-4672
- hsa-miR-4713-5p
- hsa-miR-4789-5p
- hsa-miR-5088-3p
- hsa-miR-552-3p
- hsa-miR-5571-5p
- hsa-miR-5702
- hsa-miR-582-5p
- hsa-miR-605-3p
- hsa-miR-607
- hsa-miR-6126
- hsa-miR-6128
- hsa-miR-619-3p
- hsa-miR-629-3p
- hsa-miR-6504-3p
- hsa-miR-6756-3p
- hsa-miR-6768-5p
- hsa-miR-6864-5p
- hsa-miR-6867-3p
- hsa-miR-7-5p
- hsa-miR-769-3p
- hsa-miR-8070
- hsa-miR-8080
- hsa-miR-92a-3p
